Organism: Homo sapiens
Source: ChEA3 tissue library, fibroblast
Content: genes co-expressed with the factor in samples of this tissue

Co-expressed genes (300):
POMK, SMG1P1, SMG1P3, MED13, KLHL11, RBM15, RLIM, TAOK1, BIRC6, ZNF805, DDX6, CEP192, DYRK1A, ZDBF2, RP11-17E4.1, RNF169, ZBED6, H2BC18, H3C11, ALMS1, BRWD1, H1-4, H2AC20, NUFIP2, PLCG2,
ATM, MTRNR2L1, RANBP2, SETX, H1-2, BACH1, H2AC17, H2BC21, MGA, H1-3, WDFY3, HIPK3, ZBTB37, HECTD1, SMCHD1, H2BC4, RELL1, AP000769.1, TRPS1, HAPSTR1, FRYL, H2BC8, SMG1, RLF, PANK3,
HELZ, PRR14L, SMAD4, H3C2, MIB1, CHD6, RP11-445J14.1, PHF3, TIGD1, NSD1, BRAF, LRBA, ZNF451, RBM12B, DMXL1, MRPS30, VCPIP1, NBAS, BTAF1, H2BC7, RALGAPA1, NUP155, PRKDC, UTRN, H1-5,
RIF1, IRGQ, ATF7IP, ARFGEF2, JMJD1C, ZNF121, DST, CEP350, H2AC8, VPS13C, H3C1, USP9X, ACAP2, H2BC9, CHD1, RGPD8, FEM1B, H2BC14, TMPPE, CHD8, ICE1, H2AC16, HERC1, H2BC15, ZNF736,
RNMT, H2BC5, DIDO1, RC3H1, ZNF462, H2AC13, NOTCH2NLA, REST, H3C7, ZNF841, UBR5, GAPVD1, BLTP1, TCF20, DICER1, SYNE2, MIER3, SACS, MTRNR2L8, SFT2D2, ARHGAP5, TJP1, AKAP13, ANKRD17, H2AC6,
LNPEP, ZNF699, CRYBG3, WAPL, CLASP1, RP1-34B20.21, TASOR2, PIK3C2A, NRIP1, H2BC10, LRPPRC, UBR4, ZNF543, PLLP, H3C8, H2BC12, MTR, DDHD1, ELK4, TNKS, PPEF2, MTRNR2L10, LRIG2, ZNF264, ZNF776,
USP37, H2AC21, H4C16, NF1, FAT1, NCOA3, THADA, H3C10, KLHL15, RP11-506H20.2, GPATCH2L, SP3, H2BC17, HUWE1, CAND1, ERCC6L2, H4C5, MSH6, DIP2B, H2BC6, KMT2A, EIF4B, PCM1, H2AC11, PTPRS,
PUM1, DCP2, PPP4R2, GIGYF2, U51561.1, UBN2, H3C6, DDX17, KMT2C, CCND2, H2AC19, POU2F1, H3C15, H3C14, ZNF850, ZNF417, MACF1, H2AC14, MDN1, FOXN2, H4C2, KIAA1328, PPP1R15B, UBR1, ZNF730,
H3C3, FAT4, KDM5B, H3C12, H1-6, AGO2, NOPCHAP1, RBM12, PTBP3, H2BC12L, ACOX1, SMAD2, RP3-522J7.5, PCNX1, BAZ2B, AHCTF1, MTRNR2L6, ITPR2, H2BC13, DYNC2H1, TAS2R3, AFG2A, G3BP1, SPTBN1, DNM1P51,
RGPD5, CBX5, CDR1, H2AC4, FRS2, ANAPC1, DNM1P47, H2BC11, VPS13D, HIPK1, H4C8, NDUFS1, USP24, SLF2, AGO3, RP11-521A24.1, SCAF8, ZMYM2, RMND5A, LTN1, MATR3, H4C11, NOL9, RP5-916O11.3, MYCBP2,
ASH1L, ZNF91, BNIP3P24, MTX3, ATR, JMY, SYNE1, PIKFYVE, ZNF507, AFF4, B4GALNT2, MSH2, TET2, LRP6, ARL5B, CDK12, TRIP12, URB1, ATAD2B, FER, ARFGEF1, ZNF644, PARGP1, CTNNB1, RP11-384A12.1,
ZNF354C, RBM27, GRK3, AHR, XRN1, EIF4A2, MTRNR2L11, RNF213, KDM6A, SDE2, DDX18, SHPRH, INTU, ERLN, H4C14, ZNF8-ERVK3-1, UBE3A, CLASP2, MTOR, NRSN1, FBXW11, CDKN1B, HOMER1, RP11-648L3.1, ZNF525

Transcription factor: ZNF460 (zinc finger protein 460)
